# chondrodysplasia with platyspondyly, distinctive brachydactyly, hydrocephaly, and microphthalmia

Organism: Drosophila melanogaster
Source: Alliance of Genome Resources disease annotations
Evidence codes: IEA electronic annotation

A syndrome characterized by chondrodysplasia associated with other features including intrauterine growth retardation, hydrocephaly, macrocephaly, frontal bossing, microphthalmia, small low-set ears, and short flat nose that has material basis in heterozygous mutation in the HDAC6 gene on chromosome Xp11.23.

Associated genes (1):
- HDAC6 (Histone deacetylase 6): implicated via orthology, IEA based on HDAC6 (Hsa)

Identifier: DOID:0112106
Synonyms: X-linked dominant chondrodysplasia, Chassaing-Lacombe type; X-linked dominant chondrodysplasia-hydrocephaly-microphthalmia syndrome
Parent terms: is a brachydactyly; is a X-linked chondrodysplasia punctata 2; is a microphthalmia; is a hydrocephalus
